# gamete generation

Organism: Bos taurus
Source: Gene Ontology annotations
Aspect: biological process
Evidence codes: IBA biological aspect of ancestor; IEA electronic annotation; ISS sequence or structural similarity

The generation and maintenance of gametes in a multicellular organism. A gamete is a haploid reproductive cell.

Genes annotated directly (3):
- MCM9 (minichromosome maintenance 9 homologous recombination repair factor): involved in, ISS
- DDX4 (DEAD-box helicase 4): involved in, IBA
- YTHDF2 (YTH N6-methyladenosine RNA binding protein F2): involved in, ISS; IEA

Genes annotated directly: involved in, IEA (9):
A0A3Q1LV90 GGN LOC100126054 LOC524601 NR6A1 SPATA22 SPIN1 SPIN2 SPIN4

Further genes annotated to more specific terms (296):
A0A3Q1MGV5 A0A3Q1NN91 A0AAA9T7D1 A0ACM8Q8X2 ABHD2 ACRBP ACTL7A ACTL9 ACVR1 ADAD2 ADGB ADGRG2 AGFG1 AGFG2 AKAP4 ALKBH5 ARMC12 ARMC2 ARRDC5 ASB14 ASZ1 BAG6 BCL6 BMPR1B BOLL
BRCA2 BRDT BSP1 BSP3 BSP5 BTBD18 C10H14orf39 C22H3orf62 CABS1 CABYR CATSPER1 CATSPER2 CATSPER3 CATSPER4 CATSPERB CATSPERD CATSPERE CATSPERZ CCDC146 CCDC181 CCDC28A CCDC34 CCDC42 CCDC62 CCDC63
CCER1 CCIN CDK16 CDYL CEP131 CETN2 CFAP157 CFAP20 CFAP206 CFAP43 CFAP53 CFAP58 CFAP61 CFAP91 CFAP97D1 CFTR CHD5 CIB1 CIBAR1 CLOCK CNBD2 CTCFL CUL4A CXADR CYLC1
CYLC2 DAZAP1 DAZL DCAF13 DDX25 DEFB1 DHX36 DMC1 DMRT1 DNAH1 DNAH12 DNAH3 DNAH7 DNAJA1 DND1 DNMT3L DPY19L2 DRC7 DRC9 DSP EDN1 EDNRA EFCAB9 ELSPBP1 F1MJB9
FIGNL1 FKBP6 FNDC3A FNDC8 FOXA3 FOXJ2 FXR1 G3N038 GALNTL5 GARIN1A GARIN1B GJA1 GK2 GPX4 H2BC1 HERPUD2 HOATZ HORMAD1 HPGD HROB HSF2BP HSF5 HSPA2 IFT20 IFT27
IFT81 IFTAP IHO1 IQCF1 IZUMO3 JAG2 KAT5 KAT8 KATNAL1 KCTD19 KIF5B KIT KLC3 KMT2D LGR4 LOC100126230 LOC100299268 LOC100299732 LOC101906280 LOC112445065 LOC112445444 LRGUK LRRC46 M1AP MAEL
MARF1 MCM8 MEA1 MEI4 MEIG1 MEIOC METTL14 MORC1 MOS MOV10L1 NANOS2 NANOS3 NDC80 NECTIN2 NICOL1 NLRP14 NME5 NPM2 NPPC NR0B1 NRIP1 PABPC1L PAFAH1B2 PAFAH1B3 PCSK4
PDCL2 PFN4 PGRMC1 PIWIL1 PIWIL2 PIWIL3 PLD6 PLN PMFBP1 PNLDC1 PRKACA PRM1 PRM2 PRMT7 PROK2 PRSS21 PSME4 PTGS2 PTN PUM1 RAB24 RBM46 REC114 RFX2 RIMBP3B
RNF2 RNF8 ROCK1 ROPN1 ROPN1L RPL10 RPL10L RSBN1 RSPH1 RSPH6A SEH1L SEPTIN12 SEPTIN14 SHCBP1L SHISA6 SKA1 SKA2 SKA3 SLC19A2 SLC25A31 SLC26A3 SNRNP27 SOD1 SOHLH2 SPACA1
SPACDR SPAG17 SPATA16 SPATA20 SPATA25 SPATA46 SPATA6 SPATA6L SPEF2 SPEM1 SPICE1 SPINK2B SPIRE2 SPPL2C STAU2 STK33 SYCE3 SYCP3 TCFL5 TCP11 TDRD1 TDRD5 TDRD6 TDRD7 TDRD9
TDRKH TDRP TESMIN TEX11 TEX14 TEX15 TMPRSS12 TNP1 TNP2 TOP2A TOPAZ1 TPGS1 TRIP13 TSKS TSSK1 TSSK2 TSSK3 TSSK4 TSSK6 TTC12 TTC21A TTLL1 TTLL8 TUBG1 TXNDC8
UTS2R VDAC3 VPS13B VPS54 WASHC5 WEE2 XRN2 YIF1B YY1 ZAR1L ZC3H14 ZCWPW1 ZDHHC5 ZMYND12 ZMYND15 ZNF296 ZNF541 ZNF628 ZP3 ZPBP2 ZSCAN21

Identifier: GO:0007276
Parent terms: is a multicellular organismal reproductive process; part of sexual reproduction
Child terms with annotated genes: germ cell development (178); female gamete generation (56); primordial germ cell migration (1); germ cell proliferation (1); male gamete generation (248)
